Organism: Homo sapiens
Source: Harmonizome dataset GO Molecular Function Annotations 2015
Set type: molecular function

Genes (8):
- KRT10 (keratin 10)
- KRT36 (keratin 36)
- KRT82 (keratin 82)
- KRT84 (keratin 84)
- KRTAP1-3 (keratin associated protein 1-3)
- KRTAP21-2 (keratin associated protein 21-2)
- KRTAP5-8 (keratin associated protein 5-8)
- PKP1 (plakophilin 1)

Gene list: structural constituent of epidermis
The action of a molecule that contributes to the structural integrity of an epidermal cutaneous structure. (Gene Ontology, GO_0030280)
Link: http://amigo.geneontology.org/amigo/term/GO:0030280
